Relations of Homo sapiens GTF2E2 in MSigDB transcription factor motif sets, through Pathway Commons

GTF2E2 has its expression controlled by NRF1; SOX9; SP1.